overweightobesity
Homo sapiens, Harmonizome dataset GeneRIF Biological Term Annotations

Set type: biological term
Association: gene-biological term associations from literature-supported statements describing functions of genes
Measurement: association by literature curation

Genes (18):
CHRNA2, TSHR, TNF, CLOCK, FTO, LEPQTL1, UCP2, SH2B1, PPARG, EDNRA, UCP1, APPL2, RBP4, LEPR, ADRB3, ADRB2, FAIM2, EDN1
